Organism: Homo sapiens
Source: DGIdb

Targets (4):
- KCNA1 (potassium voltage-gated channel subfamily A member 1): DTC
- PLA2G2A (phospholipase A2 group IIA): NCI
- HEXB (hexosaminidase subunit beta): NCI
- PPY (pancreatic polypeptide): NCI

Compound: CORTISONE
